# GO0071681 cellular response to indole 3 methanol

Organism: Homo sapiens
Source: miEAA, miRWalk GO mature

microRNAs (34):
hsa-miR-335-5p, hsa-miR-9-5p, hsa-miR-212-3p, hsa-miR-15a-5p, hsa-miR-21-5p, hsa-miR-214-3p, hsa-miR-34a-5p, hsa-miR-484, hsa-miR-221-3p, hsa-miR-186-5p, hsa-miR-26b-5p, hsa-miR-1226-3p, hsa-miR-1-3p, hsa-miR-215-5p, hsa-miR-138-5p, hsa-miR-30a-5p, hsa-miR-615-3p, hsa-miR-155-5p, hsa-miR-25-3p, hsa-miR-769-3p, hsa-miR-532-3p, hsa-miR-146a-5p, hsa-miR-99b-3p, hsa-miR-16-5p, hsa-miR-200a-3p,
hsa-miR-331-3p, hsa-miR-24-3p, hsa-miR-192-5p, hsa-miR-124-3p, hsa-miR-193b-3p, hsa-miR-744-5p, hsa-miR-181a-5p, hsa-miR-30c-5p, hsa-miR-296-3p
